Organism: Caenorhabditis elegans
Source: Gene Ontology annotations
Aspect: biological process
Evidence codes: IBA biological aspect of ancestor; IEA electronic annotation

Genes annotated directly (6):
- cpd-1 (Peptidase M14 domain-containing protein): involved in, IBA
- cpd-2 (Peptidase M14 domain-containing protein): involved in, IBA
- egl-21 (Carboxypeptidase E): involved in, IBA
- pghm-1 (putative peptidylglycine alpha-hydroxylating monooxygenase 1): involved in, IEA
- pgal-1 (putative peptidyl-alpha-hydroxyglycine alpha-amidating lyase pgal-1): involved in, IEA
- pamn-1 (putative peptidylglycine alpha-hydroxylating monooxygenase): involved in, IEA

Further genes annotated to more specific terms (20):
- anp-1 (Aminopeptidase)
- F49B2.6 (Aminopeptidase)
- nrps-1 (Fatty acid synthase)
- T12E12.6 (Peptidase_M1 domain-containing protein)
- Y70C5C.1 (Insulin-degrading enzyme)
- gclm-1 (GCS light chain)
- gss-1 (Glutathione synthetase)
- pam-1 (Puromycin-sensitive aminopeptidase)
- ltah-1.2 (Peptidase M1 leukotriene A4 hydrolase/aminopeptidase C-terminal domain-containing protein)
- C02G6.2 (Insulin-degrading enzyme)
- Y42A5A.1 (Aminopeptidase)
- Y53F4B.20 (Aminopeptidase)
- F44E7.4 (Insulin-degrading enzyme)
- T16G12.1 (Putative aminopeptidase-2)
- gcs-1 (Glutamate--cysteine ligase)
- R03G8.6 (Aminopeptidase)
- ltah-1.1 (Aminopeptidase ltah-1.1)
- W09D6.1 (AMP-dependent synthetase/ligase domain-containing protein)
- Y67D8C.9 (Aminopeptidase)
- AC3.5 (Aminopeptidase;Aminopeptidase-like protein AC3.5)

GO term: peptide metabolic process
The chemical reactions and pathways involving peptides, compounds of two or more amino acids where the alpha carboxyl group of one is bound to the alpha amino group of another.
Identifier: GO:0006518
Synonyms: peptide metabolism
Parent terms: is a metabolic process
Child terms with annotated genes: peptide biosynthetic process (5); peptide catabolic process (15)
